GO term: bent DNA binding
Species: Escherichia coli K-12
Database: Gene Ontology annotations
Description: Binding to DNA in a bent conformation.
Identifier: GO:0003681
Parent terms: is a DNA binding
Aspect: molecular function
Evidence codes: IBA biological aspect of ancestor; IDA direct assay; IEA electronic annotation; NAS non-traceable author statement

Genes annotated directly (5):
- hfq (RNA-binding protein Hfq): enables, IDA PMID:10551881
- cbpA (curved DNA-binding protein): enables, IDA PMID:10551881; IDA PMID:8302830; IEA
- H-NS: enables, IDA PMID:10551881; IBA
- argP (DNA-binding transcriptional dual regulator ArgP): enables, IDA PMID:10551881
- stpA (DNA-binding transcriptional repressor StpA with RNA chaperone activity): enables, IBA

Complexes and other annotated entities (2):
- H-NS complex, dimeric: enables, NAS PMID:12592399
- H-NS complex, tetrameric: enables, NAS PMID:12592399
